colorectal carcinoma
Saccharomyces cerevisiae S288C, Alliance of Genome Resources disease annotations

A colorectal cancer that arises from the colon or rectum and invades through the muscularis mucosa into the submucosa.

Identifier: DOID:0080199
Synonyms: colorectal carcinomas
Parent terms: is a carcinoma; is a colorectal cancer
Child terms with annotated genes: colorectal adenocarcinoma (40)
Evidence codes: IEA electronic annotation; ISS sequence or structural similarity

Associated genes (20):
- RAD26 (DNA-dependent ATPase RAD26): implicated via orthology, IEA based on ERCC6 (Hsa)
- GBP2 (single-stranded telomeric DNA-binding/mRNA-binding protein): marker via orthology, IEA based on HNRNPM (Hsa)
- IRA1 (GTPase-activating protein IRA1): marker via orthology, IEA based on NF1 (Hsa)
- CTS2 (putative chitinase): marker via orthology, IEA based on CHI3L1 (Hsa)
- CDC14 (phosphoprotein phosphatase CDC14): implicated, ISS based on CDC14A (Hsa) PMID:28465438
- GTT2 (glutathione transferase GTT2): implicated via orthology, IEA based on GSTT1 (Hsa)
- PRE3 (proteasome core particle subunit beta 1): marker via orthology, IEA based on PSMB9 (Hsa)
- ARP3 (actin-related protein 3): marker via orthology, IEA based on ACTR3 (Hsa)
- CTA1 (catalase A): marker via orthology, IEA based on Cat (Rno)
- RSC8 (Rsc8p): marker via orthology, IEA based on SMARCC1 (Hsa)
- MSH6 (mismatch repair ATPase MSH6): implicated via orthology, IEA based on MSH6 (Hsa) | implicated, ISS based on MSH6 (Hsa) PMID:10537275
- SWI3 (Swi3p): marker via orthology, IEA based on SMARCC1 (Hsa)
- CRM1 (exportin CRM1): marker via orthology, IEA based on XPO1 (Hsa)
- CTT1 (catalase T): marker via orthology, IEA based on Cat (Rno)
- MCD1 (kleisin alpha): marker via orthology, IEA based on RAD21 (Hsa)
- MSH3 (mismatch repair protein MSH3): implicated via orthology, IEA based on MSH3 (Hsa)
- ARP2 (actin-related protein 2): marker via orthology, IEA based on ACTR2 (Hsa)
- HOG1 (mitogen-activated protein kinase HOG1): implicated via orthology, IEA based on MAPK14 (Hsa)
- COX2 (cytochrome c oxidase subunit 2): marker via orthology, IEA based on Mt-co2 (Rno)
- IRA2 (Ras GTPase activating protein IRA2): marker via orthology, IEA based on NF1 (Hsa)

Further genes annotated to more specific terms (37):
NPL3, CDC21, EFT2, PBS2, MGT1, HYR1, ECM18, FUS3, ICT1, SMC2, KSS1, TSC11, KEX2, DIT2, MUP1, SFH1, STE6, FRQ1, GZF3, HEM15, ABF2, MRK1, YME1, RGS2, GPX1,
RIM11, FKH1, CLD1, CYC8, GAT1, GPX2, EFT1, ADE6, UTP23, ARC35, RNY1, SNF5
